# HTR1F

Organism: Homo sapiens
Source: miEAA, NPInter mature

microRNAs (8):
hsa-miR-122-3p, hsa-miR-1236-3p, hsa-miR-143-3p, hsa-miR-1825, hsa-miR-4254, hsa-miR-490-3p, hsa-miR-619-3p, hsa-miR-648
